3-oxo-5-alpha-steroid 4-dehydrogenase activity
Candidozyma auris, Gene Ontology annotations

Catalysis of the reaction: a 3-oxo-5-alpha-steroid + acceptor = a 3-oxo-delta(4)-steroid + reduced acceptor.

Identifier: GO:0003865
Parent terms: is a steroid dehydrogenase activity, acting on the CH-CH group of donors
Aspect: molecular function
Evidence codes: IEA electronic annotation

Genes annotated directly (1):
- B9J08_002433: enables, IEA
